Structure: PDEL
Species: Caenorhabditis elegans
Database: WormBase anatomy annotations
Description: Neuron, dopaminergic of postderid sensillum
Identifier: WBbt:0004383
Parent terms: is a posterior lateral left ganglion; is a PDE; part of postdeirid sensillum left

Genes expressed here (54):
- che-2 (WD_REPEATS_REGION domain-containing protein): WBPaper00003761 | enriched, WBPaper00065841
- hlh-13 (Helix-loop-helix protein 13): WBPaper00045920; WBPaper00045923
- hlh-25 (Helix-loop-helix protein 25): WBPaper00048624
- dop-2 (Dopamine receptor 2): WBPaper00006021 | enriched, WBPaper00065841
- arl-13 (ADP-ribosylation factor-like protein 13B): WBPaper00024444 | enriched, WBPaper00065841
- unc-53 (Adapter protein unc-53;Calponin-homology (CH) domain-containing protein): WBPaper00005353
- fmi-1 (Cadherin EGF LAG seven-pass G-type receptor fmi-1): WBPaper00037648 | enriched, WBPaper00065841
- gpa-16 (Guanine nucleotide-binding protein alpha-16 subunit): WBPaper00003465
- lin-29 (C2H2-type domain-containing protein;Zinc finger transcription factor lin-29): WBPaper00055982
- trpa-1 (Ion transport domain-containing protein;Transient receptor potential cation channel subfamily A member 1 homolog): WBPaper00029313
- tba-9 (Tubulin alpha chain): WBPaper00036195 | enriched, WBPaper00065841
- twk-46 (Two pore potassium channel protein sup-9): WBPaper00045974 | enriched, WBPaper00065841
- alr-1 (Homeobox ARX homolog alr-1): WBPaper00060123 | enriched, WBPaper00065841
- asic-1 (Degenerin-like protein asic-1): WBPaper00032385; WBPaper00064563 | enriched, WBPaper00065841
- gpa-18 (G Protein, Alpha subunit): WBPaper00060815
- nas-3 (Zinc metalloproteinase nas-3): WBPaper00035910
- mec-17 (Alpha-tubulin N-acetyltransferase 1;N-acetyltransferase domain-containing protein): uncertain, WBPaper00054879
- dat-1 (Sodium-dependent dopamine transporter): WBPaper00004653; WBPaper00055279; WBPaper00060815 | enriched, WBPaper00065841 | uncertain, WBPaper00031346
- cat-1 (Major facilitator superfamily (MFS) profile domain-containing protein): WBPaper00003348 | enriched, WBPaper00065841
- osm-6 (Intraflagellar transport protein 52 C-terminal domain-containing protein): WBPaper00002980 | enriched, WBPaper00065841
- tiam-1 (DH domain-containing protein): WBPaper00041074
- inx-3 (Innexin-3): WBPaper00034741
- ida-1 (Receptor-type tyrosine-protein phosphatase-like ida-1): WBPaper00004433
- lin-39 (Homeobox protein lin-39): WBPaper00060123; WBPaper00062521 | enriched, WBPaper00065841
- F08G12.1 (Rab-like protein 6): WBPaper00030839
- efhc-1 (DM10 domain-containing protein): WBPaper00056339 | enriched, WBPaper00065841
- tsp-17 (Tetraspanin-17): WBPaper00046082
- che-3 (Cytoplasmic dynein 2 heavy chain 1): WBPaper00004136 | enriched, WBPaper00065841
- unc-32 (V-type proton ATPase 116 kDa subunit a 1): WBPaper00004601
- cat-2 (Biopterin-dependent aromatic amino acid hydroxylase family profile domain-containing protein;Tyrosine 3-monooxygenase): WBPaper00003844; WBPaper00006021 | enriched, WBPaper00065841
- pkc-1 (Protein kinase C;Protein kinase C-like 1B): WBPaper00001919
- srv-27 (G-protein coupled receptors family 1 profile domain-containing protein): WBPaper00053510
- unc-73 (CRAL-TRIO domain-containing protein;DH domain-containing protein;Rho guanine nucleotide exchange factor 26;Triple functional domain protein): WBPaper00003027
- dyf-11 (TRAF3-interacting protein 1): WBPaper00031483 | enriched, WBPaper00065841
- ztf-6 (Zinc finger protein ztf-6): WBPaper00053268
- egl-36 (Potassium voltage-gated channel protein egl-36): WBPaper00002851
- bas-1 (Aromatic-L-amino-acid decarboxylase): WBPaper00024422; WBPaper00060815 | enriched, WBPaper00065841
- mir-124 (ncRNA): WBPaper00035973
- pdf-1 (Pigment dispersing factor homolog pdf-1): WBPaper00060815
- ceh-20 (Homeobox protein ceh-20): WBPaper00042519; WBPaper00060123
- unc-9 (Innexin;Innexin unc-9): WBPaper00034741
- atat-2 (Alpha-tubulin N-acetyltransferase 2): WBPaper00037771
- unc-115 (Actin-binding lim zn-finger protein limatin involved in axon guidance): WBPaper00025223
- tub-1 (Tubby protein homolog 1): WBPaper00026699
- trp-4 (Ion transport domain-containing protein): WBPaper00060815 | enriched, WBPaper00065841
- sulp-2 (STAS domain-containing protein): WBPaper00025075
- sax-3 (Protein sax-3): WBPaper00042510; WBPaper00060815
- flp-14 (KHEYLRF-amide 4): WBPaper00050496
- mtm-9 (Myotubularin-related protein 9): WBPaper00037794
- inx-12 (Innexin-12): WBPaper00034741
- mapk-15 (Mitogen-activated protein kinase 15): WBPaper00052965 | enriched, WBPaper00065841 | uncertain, WBPaper00051560
- exc-7 (RRM domain-containing protein): WBPaper00058767
- dyf-6 (Intraflagellar transport protein 46 homolog): WBPaper00027360 | enriched, WBPaper00065841
- tbb-4 (Tubulin beta-4 chain): WBPaper00036195 | enriched, WBPaper00065841

Genes expressed here: WBPaper00024175 | enriched, WBPaper00065841 (4):
bbs-1, bbs-2, bbs-8, osm-12

Genes expressed here: WBPaper00060123 (16):
ceh-100 ceh-21 ceh-30 ceh-38 ceh-39 ceh-41 ceh-43 ceh-44 ceh-48 ceh-58 ceh-74 ceh-82 ceh-88 ceh-89 unc-62 zfh-2

Genes expressed here: enriched, WBPaper00065841 (175):
che-12, del-2, R11G1.1, bbs-9, che-11, cdh-12, glam-3, K02E10.6, irld-65, ifta-2, egl-23, egl-15, npr-37, shw-1, mksr-2, R07E5.17, osm-1, C27A2.8, ceph-41, ifta-1, del-3, lgc-54, C50B8.5, F59B10.2, F53A2.1,
C04A11.2, C43H6.6, arrd-23, W01B11.1, K07C10.3, H42K12.3, wrt-9, R11G1.7, D1065.3, F58H1.5, cil-7, cfh-1, F09E10.6, mstr-2, mks-3, tmem-107, C05D9.4, F45H10.5, F32D1.3, ZK757.10, T21C9.11, glb-28, npr-21, dop-1, flp-4,
ptp-8, tmem-218, dyf-2, shc-2, F46F2.4, lgc-49, tmem-138, best-23, tag-89, txt-13, irk-2, pqm-1, npr-40, F23C8.13, fbxc-41, acs-24, ift-81, ift-139, nlp-68, F47G4.5, F09E10.1, F56F11.1, plr-1, lon-2, nssp-73,
T02C1.1, C29F7.1, flp-12, pals-8, npr-1, K08F8.7, Y97E10AL.1, F49E12.8, exp-1, marg-1, die-1, F13D12.8, C40H1.8, ZC13.2, E04F6.10, ift-20, nekl-4, ten-1, nssp-28, nas-13, ZK54.3, flp-33, T20B6.2, nphp-4, twk-43,
F58H7.1, jbts-14, clc-7, F09E10.7, C33A12.4, daf-7, ast-1, srt-69, F35D2.3, F18G5.6, twk-25, lips-1, ZK185.2, gcy-37, Y102A11A.9, srz-85, C09E7.10, amt-3, lgc-53, che-13, bbs-5, dyf-18, egl-43, paf-1, kin-32,
F46B3.2, rabr-2, tsp-8, dyf-13, dyf-1, ZC449.8, F56F3.7, dyf-3, C06C3.3, zchc-1A, ace-1, tbx-2, twnk-1, maph-9, F46F2.5, F59F3.6, lgc-20, aqp-6, T28B8.4, nssp-2, tmem-189, dyf-5, nlp-45, R10F2.4, T07D10.1,
cat-6, ift-74, nphp-2, osm-5, F13E6.2, ser-2, C54H2.4, B0205.14, K10C2.2, nlp-55, nlp-88, hot-6, bbs-4, twk-3, mgl-1, wdr-60, xbx-1, T08G11.3, nlp-69, lgc-41, gar-3, R12G8.1, Y17D7C.9, mks-5, nssp-86
